Compounds and their targets, Probes & Drugs
Organism: Homo sapiens
Each line gives the genes, then the name.

LMNA (biochemical pActivity 6.3) -> PD148286
LMNA (biochemical pActivity 6.3); GAA (biochemical pActivity 5.1) -> PD232849
LMNA (biochemical pActivity 6.3); TP53 (biochemical pActivity 6.85) -> PD227971
LMNA (biochemical pActivity 6.35) -> PD233971
LMNA (biochemical pActivity 6.35); AMPC (biochemical pActivity 5.85); L3MBTL1 (biochemical pActivity 5.35) -> PD227992
LMNA (biochemical pActivity 6.35); CYP3A4 (biochemical pActivity 4.4) -> LINDANE
LMNA (biochemical pActivity 6.35); FBA (biochemical pActivity 5.8); RORC (biochemical pActivity 4.95) -> YUKA1
LMNA (biochemical pActivity 6.35); HTT (biochemical pActivity 4.9) -> PD004251
LMNA (biochemical pActivity 6.4) -> pivmecillinam
LMNA (biochemical pActivity 6.4) -> PHENYLPROPANOL
LMNA (biochemical pActivity 6.4); MAPT (biochemical pActivity 4.35) -> PD228052
LMNA (biochemical pActivity 6.45) -> alpha-Amyl cinnamaldehyde
LMNA (biochemical pActivity 6.45) -> PD228844
LMNA (biochemical pActivity 6.45); CYP2C9 (biochemical pActivity 4.9); LEF (biochemical pActivity 5.5) -> (R)-SUPROFEN
LMNA (biochemical pActivity 6.45); FFP (biochemical pActivity 4.45) -> Famphur
LMNA (biochemical pActivity 6.5) -> Propylene phenoxetol
LMNA (biochemical pActivity 6.5) -> fluocinolone acetonide
LMNA (biochemical pActivity 6.5) -> WAY-215846
LMNA (biochemical pActivity 6.5); MAPT (biochemical pActivity 5.05) -> PD231170
LMNA (biochemical pActivity 6.5); MAPT (biochemical pActivity 5.7); AR (agonist; drug target) -> metandienone
LMNA (biochemical pActivity 6.5); RORC (biochemical pActivity 4.45) -> PD226720
LMNA (biochemical pActivity 6.5); SLC22A8 (cellular pActivity 4.51); SLC22A6 (cellular pActivity 4.44) -> HIPPURIC ACID
LMNA (biochemical pActivity 6.55) -> OTERACIL
LMNA (biochemical pActivity 6.55) -> PD132736
LMNA (biochemical pActivity 6.55); FFP (biochemical pActivity 4.35) -> ETHAMBUTOL
LMNA (biochemical pActivity 6.55); FTL (biochemical pActivity 6.1) -> PD228787
LMNA (biochemical pActivity 6.55); IMPA1 (biochemical pActivity 5.4) -> PD233646
LMNA (biochemical pActivity 6.55); TGR (biochemical pActivity 4.45); NS1 (biochemical pActivity 5.8) -> WAY-646544
LMNA (biochemical pActivity 6.6) -> RONIDAZOLE
LMNA (biochemical pActivity 6.6) -> PD003089
LMNA (biochemical pActivity 6.6) -> WAY-321504
LMNA (biochemical pActivity 6.6); ALDH1A1 (biochemical pActivity 4.5); HPGD (biochemical pActivity 4.6) -> WAY-623643
LMNA (biochemical pActivity 6.65); HTT (biochemical pActivity 5.15) -> ML144 Analog
LMNA (biochemical pActivity 6.7) -> SODIUM GLUCONATE
LMNA (biochemical pActivity 6.7) -> PD227922
LMNA (biochemical pActivity 6.75) -> CLOBENZOREX
LMNA (biochemical pActivity 6.75) -> PD228452
LMNA (biochemical pActivity 6.75) -> PD229867
LMNA (biochemical pActivity 6.8) -> CARBENICILLIN
LMNA (biochemical pActivity 6.8) -> PD229528
